Set: DFFA
Species: Homo sapiens
Database: Harmonizome dataset NURSA Protein-Protein Interactions
Description: DNA fragmentation factor, 45kDa, alpha polypeptide. Apoptosis is a cell death process that removes toxic and/or useless cells during mammalian development. The apoptotic process is accompanied by shrinkage and fragmentation of the cells and nuclei and degradation of the chromosomal DNA into nucleosomal units. DNA fragmentation factor (DFF) is a heterodimeric protein of 40-kD (DFFB) and 45-kD (DFFA) subunits. DFFA is the substrate for caspase-3 and triggers DNA fragmentation during apoptosis. DFF becomes activated when DFFA is cleaved by caspase-3. The cleaved fragments of DFFA dissociate from DFFB, the active component of DFF. DFFB has been found to trigger both DNA fragmentation and chromatin condensation during apoptosis. Two alternatively spliced transcript variants encoding distinct isoforms have been found for this gene. [provided by RefSeq, Jul 2008] (NCBI Entrez Gene Database, 1676)
Link: http://www.ncbi.nlm.nih.gov/gene/1676
Set type: interacting protein
Association: protein-protein associations by co-occurrence of proteins in complexes recovered using IP-MS
Measurement: protein complex by immuno-precipitation followed by mass spectrometry

Genes (1):
DFFB
